Gene set: abnormal peripheral myelination
Species: Homo sapiens
Database: Harmonizome dataset HPO Gene-Disease Associations
Description: An abnormality of the myelination of motor and sensory peripheral nerves. These are axons for motor nerves and dendrites for sensory nerves in the strict anatomic sense. (Human Phenotype Ontology, HP_0003130)
Link: http://compbio.charite.de/hpoweb/showterm?id=HP:0003130
Set type: phenotype
Association: gene-phenotype associations by mapping disease genes to disease phenotypes
Measurement: association by data aggregation

Genes (63):
ABCA1, APTX, ARHGEF10, ARSA, ASXL1, CTDP1, DCAF8, DHH, DNM2, DNMT1, EGR2, ELP1, ERCC6, ERCC8, FGD4, FIG4, GALC, GAN, GCDH, GDAP1, GJB1, GNB4, HK1, HSPB8, INF2,
KCNJ10, KIF1B, LITAF, LMNA, LMNB1, LRPPRC, MAT1A, MFN2, MOCS1, MOCS2, MPV17, MPZ, MTMR2, MTRFR, MTTP, NDRG1, NEFL, NTRK1, PLEKHG5, PMP22, PRPS1, PRX, PSAP, RAB7A, SACS,
SBF1, SBF2, SH3TC2, SLC12A6, SOX10, SPG11, SPTLC1, SUMF1, TFG, TREM2, TRIM2, TYROBP, WNK1
